GO term: B-WICH complex
Species: Bos taurus
Database: Gene Ontology annotations
Description: A chromatin remodeling complex that positively regulates histone H3 acetylation, in particular H3K9, by recruiting histone acetyltransferases to rDNA gene regions. Located in the nucleolus where it assembles on RNA Polymerase I (Pol I) and possibly on RNA Polymerase III (Pol III) promoter and coding regions during early G1 phase and activates the post-initiation phases of Pol I transcription. May also activate RNA Polymerase II (Pol II) gene transcription. In mammals, B-WICH contains the WICH complex core of BAZ1B and SMARCA5, additional protein subunits and possibly rRNAs. Although it contains several catalytic subunits it is not clear which functions are carried out by the complex itself.
Identifier: GO:0110016
Parent terms: is a SWI/SNF superfamily-type complex; part of nucleolus
Aspect: cellular component
Evidence codes: IEA electronic annotation

Genes annotated directly: part of, IEA (5):
- DEK (DEK proto-oncogene)
- SMARCA5 (SWI/SNF related, matrix associated, actin dependent regulator of chromatin, subfamily a, member 5)
- BAZ1B (bromodomain adjacent to zinc finger domain 1B)
- ERCC6 (ERCC excision repair 6, chromatin remodeling factor)
- DDX21 (DExD-box helicase 21)
